central hypotonia
Homo sapiens, Harmonizome dataset HPO Gene-Disease Associations

Reduced muscle tone secondary to an abnormality of the central nervous system. (Human Phenotype Ontology, HP_0011398)

Link: http://compbio.charite.de/hpoweb/showterm?id=HP:0011398
Set type: phenotype
Association: gene-phenotype associations by mapping disease genes to disease phenotypes
Measurement: association by data aggregation

Genes (7):
AIFM1, KDM6A, PEX13, PEX14, PEX19, PIGA, ST3GAL3
